microRNA set: WDR37
Species: Homo sapiens
Database: miEAA, NPInter mature

microRNAs (44):
hsa-miR-1285-3p, hsa-miR-1295a, hsa-miR-149-3p, hsa-miR-181a-3p, hsa-miR-181b-5p, hsa-miR-181c-3p, hsa-miR-181d-5p, hsa-miR-186-3p, hsa-miR-196a-3p, hsa-miR-196b-3p, hsa-miR-214-3p, hsa-miR-22-3p, hsa-miR-27a-3p, hsa-miR-30b-3p, hsa-miR-3133, hsa-miR-3138, hsa-miR-3182, hsa-miR-320e, hsa-miR-330-3p, hsa-miR-342-3p, hsa-miR-4262, hsa-miR-4265, hsa-miR-4274, hsa-miR-4296, hsa-miR-4315,
hsa-miR-4322, hsa-miR-4458, hsa-miR-4500, hsa-miR-493-3p, hsa-miR-494-3p, hsa-miR-503-5p, hsa-miR-520d-3p, hsa-miR-524-3p, hsa-miR-579-3p, hsa-miR-596, hsa-miR-608, hsa-miR-612, hsa-miR-641, hsa-miR-675-3p, hsa-miR-6835-3p, hsa-miR-744-3p, hsa-miR-760, hsa-miR-767-3p, hsa-miR-98-5p
